autosomal recessive nonsyndromic deafness 6
Drosophila melanogaster, Alliance of Genome Resources disease annotations

An autosomal recessive nonsyndromic deafness that is characterized by prelingual onset with severe to profound, stable hearing loss and has material basis in mutation in the TMIE gene on chromosome 3p21.

Identifier: DOID:0110512
Synonyms: autosomal recessive deafness 6; AUTOSOMAL RECESSIVE NONSYNDROMIC HEARING LOSS 6; DFNB6; neurosensory nonsyndromic recessive deafness 6; NSRD6; TMIE-RELATED CONDITION
Parent terms: is a autosomal recessive nonsyndromic deafness
Evidence codes: IEA electronic annotation

Associated genes (1):
- CG15130 (uncharacterized protein): implicated via orthology, IEA based on TMIE (Hsa)
